Phenotype: larval sessile hemocyte
Species: Drosophila melanogaster
Database: FlyBase phenotype annotations (phenotypic class, or the anatomical structure affected)
Description: A hemocyte that is not freely circulating, but is attached to the inner surface of the integument or attached to the imaginal discs. Sessile hemocyte islets are segmentally distributed and often located near crystal cells or along the posterior region of the dorsal vessel, concentrated in 2 denser organ-like clusters. These islets contain plasmatocytes, crystal cells and lamellocyte precursors.
Identifier: FBbt:00005496
Parent terms: is a embryonic/larval hemocyte; is a sessile hemocyte

Genes whose perturbation gives this phenotype (2):
- TM9SF4 (Transmembrane 9 superfamily protein member 4): TM9SF4<1> PMID:18796536
- eater (eater): eater<1> (somatic clone, third instar larval stage) PMID:25681394; eater<1> (third instar larval stage) PMID:25681394
